Gene list: HEP G2
Species: Homo sapiens
Database: Harmonizome dataset Klijn et al., Nat. Biotechnol., 2015 Cell Line Gene Expression Profiles
Description: Human hepatocellular carcinoma, established from the tumor tissue of a 15-year-old argentine boy with hepatocellular carcinoma in 1975. (BRENDA Tissue and Enzyme Source Ontology, BTO_0000599)
Set type: cell line
Association: gene-cell line associations by differential expression of gene across cell lines
Measurement: gene expression by RNA-seq

High expression (965):
VPS54, NOTUM, TMEM59L, EML4, ELP1, NAGPA, ABCG5, MBNL3, SEC23A, CPPED1, ANG, SNX5, ETFB, SEMA3G, PRPSAP1, TGFBR3, PHAF1, FMO5, WDR59, MAP4K4, UGGT1, HS2ST1, PSMB5, NAGPA-AS1, FBXO31,
C3, FTCD, CRLF1, C5, SNORC, MST1P2, RASGRF2, SLC13A3, FITM2, ASPSCR1, C20orf204, SULT1A2, RHOBTB1, PAQR8, RPS6KA3, SELENOP, ABCC6, SDR39U1, RNASE4, CCDC152, DCAF11, GMPR2, NGDN, EHBP1, MMD,
GPT2, FZD4, PIGZ, VWCE, TTLL4, C1GALT1, RNF31, C14orf119, ENPP1, SULT1A1, HYAL2, KLB, TRIM24, APOM, HPX, RFNG, ROCK2, AMT, LPAR6, KIZ, SEMA6B, MRPL50, LOC100288846, MAN1A1, TMEM181,
FKBP1B, SERPINF2, HGD, COL27A1, PLCB1, PLD1, SCFD1, ACADSB, SLC2A1, C2, PCYT2, HYAL1, WFIKKN1, AOC3, STRN3, TM9SF1, ACSL4, EPOP, SSC4D, HECTD1, HDLBP, CYP3A7, SEMA4G, LOC100132215, HEXIM2,
MST1, CDR2, NUBPL, SERPINF1, OXA1L, DHRS2, HPD, C4A, ZNRF3, C4B, PIPOX, SEMA3B, UCKL1, FRAS1, TFB1M, GK, AGMAT, AGFG2, C4B_2, SLC2A4, NKD1, AFMID, FZD5, CHDH, LOC100505564,
ARSB, ABAT, TTC38, KHNYN, DNAAF9, MGST2, PFKFB1, ACTA1, MERTK, PCYOX1, MIR4435-2HG, DCTN5, SRP54-AS1, B3GNT1, ZCCHC2, ADH5, LCAT, ZCCHC3, EIF2B4, ZRANB3, MAPK6, FDXR, SLC39A4, GLUD1, NEDD9,
NOP9, APOE, ALDH4A1, TRPC4AP, UBFD1, TM9SF4, PEG10, SMARCA1, COG8, PROZ, MOGS, SLC23A2, DHRS4, WDFY2, LOC100652894, IGFALS, NEU1, CIDEB, PDIA6, MAP4K3, MPHOSPH10, NAALAD2, FAM135A, SLC38A2, CEMIP2,
TTYH1, ADGRG6, C1RL, GLG1, POLR3E, SEPTIN2, METTL22, ARID3A, MIR4695, RAB42, MPZ, DEPP1, DEXI, GEMIN2, RTKN, ARHGEF3, LEAP2, CEACAM1, GLTPD2, HNF1A, NEK10, TBCK, CUL7, PLEKHB1, SOAT2,
NOMO1, CHADL, COL9A2, AMDHD1, PDF, ETV4, ARL5A, TMEM101, STAU1, NOMO2, DHRS1, RALGAPA1, COL9A3, LBX2, ATP2A1, C2orf72, CNOT11, CYP27A1, PCSK6, FAM169A, PDIA5, MYORG, C17orf100, KANK1, FGFR3,
IL13RA1, LDLRAD1, IST1, MTSS2, FBXO2, P4HB, PECR, NEDD8-MDP1, GORASP2, ANO7, DNAPTP3, OAF, SESTD1, IFNGR1, ZFHX3, SNRNP48, SUSD1, NEDD8, FGFR4, CRLS1, ATG4B, DMTN, MIA2, PSME4, TCAF1,
MINPP1, OBSL1, TGFBR2, ZSWIM5, APOC1, ALG1, CDHR2, ATRN, NCOA4, CST3, SLC2A3, USP27X-DT, NINL, ARHGAP18, TMEM106A, TUBB1, RBP5, GAA, DAD1, TNFRSF19, IL17RB, ZNF385C, CFB, INSIG2, ZNF189,
SLC35D2, CAMK2N1, RPN2, TMEM135, ARL5B, WNK2, GASK1B, IGF2R, ACP1, PCK2, MPST, LOC100506860, FARP1, MCFD2, PRKAB2, LINC00526, LOC100128908, ATF2, EHHADH, RBBP9, NPC1L1, ASXL2, RAPSN, AQP11, DQX1,
OGFOD3, TMEM150A, COLGALT2, RABGGTA, ACTR1B, MAGI1, SCML1, SPOPL, ATP6V1C2, SPTBN1, SLC39A14, PYCR1, LOC100130027, STK25, NR6A1, PLLP, GSPT1, SLC2A8, ITPR2, CABIN1, USP27X, SPG7, QPRT, CYP20A1, CDIP1,
HSPA5, TOX4, IGF2BP1, LOC100506071, LMAN2L, DHRS4-AS1, MRS2, IPO4, SMYD5, HS6ST1, SLC2A9, POR, TMPRSS6, NAGLU, CARHSP1, COCH, SLC39A5, APMAP, NIPSNAP1, CLSTN3, EFNA2, AK3, GGCX, ZNF614, NDE1,
KHK, ITPKA, CP, FMNL2, EFCAB12, CRELD1, VWA1, MRPL19, PALB2, PON2, USP31, LOC100294033, RAB2B, TINF2, PTK7, C6orf120, NEURL2, EMC9, SRP54, PSMA6, PKLR, UNC50, GPAM, ALDH18A1, FBXO22, FBXO22-AS1,
MRPL52, PTP4A1, AGPS, AP1G2, SPHK1, HSPA12B, ACBD4, LRP1, KLC4, CDC14B, FAM8A1, PIGU, SPATA20, SEC31A, NEK3, MGAT4A, GATB, CMA1, TJP2, LOC728730, EARS2, MVB12B, GAMT, PHACTR2, ORMDL3,
MAMSTR, PRORP, RNASET2, TGOLN2, LYRM4, EEF1E1-BLOC1S5, BCL2L1, MROH8, MLXIPL, PPIL1, PRMT5, PHETA1, PPP2R3C, RAB1A, ADCY9, ROBO1, LAPTM4A, RHOB, SLC5A6, ID1, TASP1, AIG1, ESPN, ERV3-1, PCBP1,
TSPAN6, TMEM74B, CPNE1, RNF149, VTN, UXS1, TMED6, DCBLD1, ZNF517, RAB4A, CCDC183, ZNF563, FAM120A2P, HNRNPLL, TMEM123, QSOX2, PDE6G, WFS1, AMHR2, CXADR, ARHGEF10L, DCXR, AIFM2, ABCD3, EXOSC6,
EIPR1, ABCC2, AEN, STXBP4, ESF1, ZNF503, ZKSCAN2, FKBP10, EAPP, SLA2, OTX1, MDP1, ITGA10, SLC4A11, IFT52, CHRD, NBAS, SLC12A4, AIFM3, BRMS1L, ACSF2, SLC23A1, ITFG1, UGGT2, PLCD1,
XRN2, DCTN1-AS1, SIAH2, PLAGL2, PEBP1, GJD3, NFE2L2, COL2A1, ACOX2, CNNM2, TMPRSS9, MCEE, PHF10, PLPP3, FLVCR2, FTL, TFR2, SNORD23, PLIN2, MMP15, TMEM177, FNDC3B, SCAND1, CNNM3, STAR,
CEBPA, UQCRC2, HABP4, PLPP6, PRMT5-AS1, ALDH1B1, ATP7B, AHCY, SCARB1, CHD1L, ST6GAL1, ARHGAP5, CDRT4, ANAPC1, GPER1, RSPRY1, SPON2, DIS3L2, SLC67A2, HSPD1, TVP23C-CDRT4, GLDC, RASSF4, FCGRT, RPS15A,
SLC7A5P2, BLOC1S5, FUCA2, CHKA, NINJ1, TRIM27, DOCK4, TFPI, BCL2L2, GLYCTK, LOC729088, KAT8, ZBED1, MALT1, ZMYND8, NEDD4L, SPATA25, ARFGAP1, ORC2, MASP2, LBX2-AS1, ABCA1, EDEM2, COQ7, VSIG10L,
CHPF, SLC29A3, PGM3, SHBG, RRBP1, AGBL5, BFAR, CLCN5, SOX12, ZNF219, SLC39A7, GDF15, NHSL1, ING5, C8G, BLOC1S5-TXNDC5, ABHD16B, HOMEZ, NTAN1, TXNDC5, TMED1, EHHADH-AS1, PLXNB1, RRAGA, UGDH,
MGME1, SLC22A23, MAVS, GREB1, CTDSPL, LOC654342, GALM, PUM1, MIMS2, EEF2K, GCGR, UCKL1-AS1, PREB, PC, TBC1D8, ACVR2B-AS1, GPD1, AXIN2, PKP4, SLC25A10, SMPD4, SPATS2L, GJC2, DUSP16, LZTS3,
ABHD14A, ACOX1, TTC31, BRD7, LRPPRC, ITGAV, FN3K, ENTPD5, IQSEC1, OSCAR, LEO1, CDS2, CERS4, ZXDB, STK35, MIR4641, SLC9B2, PAPSS1, CDK12, SLC35F5, ZBTB46, DDX19A, PDIA4, CHPT1, P3H4,
SOX9, GRK5, EEF2KMT, D2HGDH, CACNB4, LINC00652, TCEA3, XYLB, PROS1, HEATR5A, HHEX, NGFR, ERLEC1, PRKCZ, NFIL3, VKORC1, BLTP3A, CA14, FAM117B, PUS10, PTPRA, OPLAH, EEF1E1, SNX6, SPHAR,
CCN2, SAT1, TBC1D22B, SLC26A1, SNTB1, LPIN2, GIGYF2, CPE, CIMIP2B, MAPK14, CACNA1H, CDC34, SPATA2L, QDPR, BOK, MAN2A1, PGPEP1, MRPL43, ZNF114, ENO3, NDRG2, LRRC20, SMIM26, MMP11, TTC21B,
NANP, DTD2, FOXP4, LRP5, SFXN5, TRAPPC6B, DISC1, UTRN, HIC2, SPRY1, NDUFS1, COPS7B, AFDN, KREMEN1, FCER1G, CNP, USP7, USP2, SNORD119, ATIC, GALK1, HDAC11, SEMA6A, CFDP1, GRB7,
GSN, TLE1, YIPF4, PBX2, RAB11FIP4, PLCXD1, PTPRU, DDRGK1, PACSIN3, RNF43, SRC, ABT1, NUDT4B, MBIP, ZNF343, FAXDC2, PKDREJ, BAX, GALR2, CD4, PI4KAP1, PHOSPHO2, ANKRD65, PLIN4, CHMP4A,
WWC2, SF3B1, PRAG1, HSDL1, NICN1, PLXND1, LGALS8-AS1, DECR2, JAG1, QPCTL, SEPTIN9, DBNDD1, IWS1, SEC13, TIPE1, ZNF689, GSAP, KIAA2013, FASTKD5, AMN, FAM20A, NFE2, BMP4, RMI2, MESD,
NOB1, MRPL45, MANBA, TNFRSF10B, MUSTN1, PET117, POLE4, RNF208, COBLL1, CNKSR3, MYO7A, COL18A1, ZNRF1, ZFPM1, RAB11FIP3, MRPS26, ITGA1, METTL3, MAIP1, GDPD5, HSPE1, LMCD1, ATXN7L3, ACSL3, TMCC1,
YIPF3, SLC29A4, LOC100287015, DAB2IP, REV1, JPH4, AJUBA, MAP2K4, PCGF2, MXRA8, VARS2, ADAMTSL4, EEA1, ABHD14A-ACY1, HSD17B11, FBXO44, RGL1, CHN2, PDE3B, TIA1, TET1, FAM171A1, SIRT5, IQGAP2, MARK4,
CTNNB1, C14orf93, SPRING1, HSP90B1, SUPT3H, PSMF1, ACKR2, ACOT1, LOC100129484, ERRFI1, ACIN1, ALDH5A1, ID2, SH3D19, NFATC3, TTC27, HSPE1-MOB4, VIL1, GPX3, ACADS, CNNM3-DT, RASD1, PI4KAP2, B4GALNT4, LDHD,
LOC439994, SLC38A10, TRAK1, ACTA2, ERBB3, CHD6, LANCL1, MACROH2A2, SLC16A3, BORCS7-ASMT, LOC100506990, LOXL4, CFL2, CPS1, HEATR3, LYRM1, SURF4, PDE4C, DYDC2, DNAH17, WRNIP1, SHANK3, SHROOM1, SLC7A2, PNN,
MIR1914, CDIPTOSP, GMDS, FXN, CLUHP3, WDFY1, CIDEC, ACOT2, COG7, TBC1D4, ATRAID, TXNDC12, DSP, MYRF, CMTM3, ENTPD6, SESN1, FER1L5, LCOR, TM4SF1, ADGRF3, ESAM, DDB1, PDXDC1, ARFGEF2,
VPS25, DNAJC16, GNAZ, EFNA1, MIR647, PFDN4, SOWAHC, MTERF4, ABCC10, AKIRIN1, LOC399491, NDUFAF7, KLHL10, PKD1L2, DLGAP1-AS1, RNF5, SEPHS2, ATE1, COA5, MAPRE2, GLB1L, NUDT4, NMT1, TXNDC11, AS3MT,
RMND1, CENPBD1P, SPATA31H1, MBTPS1, KDM7A-DT, ACAA1, PLCG1, ZNF2, CRNKL1, NRL, ATG9A, TMEM52, LIME1, HADHB, BAG6, CHAD, ZNF799, DCUN1D3, TAF4, WDR12, RBCK1, CCDC43, PLEKHM3, ARHGAP12, TBX10,
NAALADL1, SUSD2, RANBP3, CRYZ, KIAA1671, MIR4737, ACVR2B, SLC25A41, GMPPA, ADAMTS4, P3H1, UBOX5, NDUFAB1, BCL2L2-PABPN1, KPNA3, SLC25A30, APLP2, NUBP1, UNC5CL, LOC100131373, ZNF792, CGNL1, MRPL10, TMC7, ZNF771,
SELENOI, TNFSF4, PCIF1, CLUL1, C1D, ADGRA3, HSP90AB1, METTL8, SCAP, TMEM121, ZNF133, S100A1, ACY1, GPLD1

Low expression (622):
PEX7, INSIG1, SNORA9, IFT43, CDC42SE1, CDK10, ATL3, GABPB2, HDHD5, DGCR6, SRI, GPR180, CHAC1, HIVEP3, NSD1, C1orf216, SLC35A4, ODF2L, GPAT2, GRIK5, APBB3, SLC45A4, CRNDE, BCAT2, ELK1,
ITPKB, CCDC71L, TRIM68, APOLD1, GARIN5A, ZNF462, DPP7, CD81, PFKM, PBX4, MAP3K5, SLC4A9, GPD2, DGKH, SAXO2, PLP2, SNHG15, RBM23, CBR3-AS1, SSBP2, PRELID3B, MAP3K21, FLJ42351, SETD7, MCIDAS,
PI4KB, SNHG28, ZNF718, RTL6, TEX30, EID1, CD47, ZNF35, LIPE, TIPRL, FAM89B, RUBCN, BDNF-AS, EMC10, PARP6, GALNT7, IFT27, SH3BP5, ATF7IP, KRTCAP2, PABIR2, NUMBL, ULBP2, MINDY4, CAPS2,
FAR1, MARVELD1, NSRP1, C9orf43, INMT-MINDY4, CCNE2, ZNF302, TACR2, HUS1, HECA, ATG3, ABHD5, OSBPL1A, AGAP11, TNFAIP8L2-SCNM1, BEGAIN, IL20RB, MAP7D3, ZNF75A, SCNM1, H2BC12, PEX11G, MDGA1, CENPL, RNF135,
SMC4, MIRLET7BHG, GARIN1A, DMC1, CHD3, POPDC2, LINC00847, JMJD8, FAHD2CP, LOC100507501, CRTC2, HMGN2, SLC7A5P1, TYW2, MIAT, HSPA6, ANKLE2, MESP1, ALDH9A1, TFAP2A, IDH3G, PPIE, TKTL1, UCP3, MUC1,
RACGAP1, MIP, GOLM1, CSTF2T, BUD31, HTATIP2, POLA2, ADCY3, LOC284600, TRERF1, C1orf74, MAP6D1, BCL2L13, PHF20L1, NEMP1, SLC41A1, ARMC10, WDR76, KMT5A, SLC46A3, JAZF1, SNX19, DDX60L, IFIT2, P4HTM,
CACNB3, LYST, LOC145837, ABRACL, TMEM109, C7orf25, H2BC11, MSL3, NIM1K, ZNF532, RSPO1, DNM3, SF3B4, ERFE, TAGLN2, PAK1, HK1, MBOAT1, MGLL, HOXB3, ICMT-DT, KRIT1, SLC39A8, STOML1, ULK2,
TREX1, LSG1, LRTOMT, ZNF354A, ATP11B, GAB3, ANK3, PLXDC1, RN7SK, TRPS1, SMARCC2, PRKX, MUC4, MSL3B, LMBRD2, ME1, GMPR, RTL8A, PAPLN, SCG2, SNUPN, ADCY10, ZNF438, PCNX2, RNF14,
MT-ATP8, IRS2, THAP5, NAIF1, UPK2, ATP1A3, AAGAB, EFCAB14, SMKR1, PFKP, IQCE, SEPTIN7, AQP1, CFAP45, CDC42EP3, WAS, VAMP4, MCM6, LYSMD2, SEMA4D, LRRC74BNL, CHIC1, AMH, FCMR, LOC653712,
POLR3C, H2BC18, MT-ATP6, FIGNL1, OSBPL5, ZNF595, TRAF3IP3, ACCS, MRPL24, CDKN1C, INTS3, PPIA, MEF2D, PRKAG2, RNASEL, ZNF862, KIF23, LOC100507033, PPP1R3B, MCTS1, THSD1, MBOAT2, ZNF586, CEP97, HDAC9,
MACIR, GNG13, ANAPC15, UBE2A, ATPSCKMT, CEP55, PTP4A2, MFSD2A, PRDM1, OCIAD2, POGK, EMD, OSGIN2, MCF2L2, AMMECR1, POLD3, DDX39A, HYI, PXMP4, HPCA, TSPO, PURB, CASP2, CMSS1, TMEM79,
BCL7B, NEK7, MATN1-AS1, DCST1, ENSA, RPPH1, IL12RB2, TOMM7, SLCO3A1, KCTD12, RBM43, TMEM17, CAMK1D, TRAPPC2, KLHL42, ZNF410, DDX60, SCLT1, RBM22, MSTO1, WDR53, F8, KHDC1, ACAP2, B3GNT5,
VPS29, LRR1, ETV7, PHTF2, RHEB, ALOXE3, HPDL, OCIAD1, LDHB, NBDY, POLM, LLPH, RAET1G, DEPDC1, TADA2A, ARHGEF10, RAD9B, NUDT19, CCM2, TEX14, MYBPC3, BROX, DUSP2, TCF19, TBC1D15,
BSCL2, RANBP17, TCEAL3, BTBD6, CCDC80, PMVK, POC5, IER5, TRIM7, OBSCN, TRIP6, SSPN, ZSWIM6, DOK3, UHMK1, FAM3C, INPP5K, ETFDH, PPP1R3F, PRAF2, NUDT1, NAPSA, SDCCAG8, CBR3, RFC2,
LOC401068, ARHGAP31, MICOS10, USF1, CENPU, MAP3K7CL, COL4A4, LASP1NB, HLA-DMB, LOC730257, EXO1, OTUD6B, SELENOH, PRKAG1, FYTTD1, YWHAZ, RPL36A, LOC145783, HAX1, RDM1, SLC30A4, INPP4B, CPLANE2, POLR2G, PKD1L1,
LY6K, UTP23, VPS45, NIBAN1, HCFC2, ARHGEF9, TRAF5, SHROOM3, C1orf21, KDM2A, NAV1, ING3, AP2M1, TP53BP2, HYLS1, GATAD2B, ATG4A, CD82, NENF, FBXO28, TSSK2, MAPK11, MT-TQ, SLC1A1, CTSF,
C5orf34, PARP8, SKA3, CGAS, CDC7, PFN4, ZNF320, LUZP6, MTPN, ASTE1, RNU2-1, FAM167A, CD44, RASA4CP, MYH15, RTN3, DCAF4L1, ABHD11, ZNF141, CYP2R1, SPACA9, H2AC11, FAM131B, VEPH1, SIPA1L2,
FAM81A, VPS35L, MED10, MTMR1, RNU2-2, PRPF3, PTPN13, UBE2S, PADI2, TCF4, APBA1, UTP11, ACRBP, NAPRT, CTSO, SEC22A, ZNF367, TESMIN, TPM3, ADAM8, SCD5, TMEM158, SBDSP1, BRMS1, SPIN4,
SYT2, MATN1, RPS6KA5, IQGAP1, CEP128, NT5C3A, DOCK9, C1orf56, TMTC2, LAGE3, WDR24, DAPK2, WDR44, PLAC8L1, THAP10, MCUB, TMPO, HOXB7, ADCY5, CBLL1, MIR1182, CACHD1, ZRSR2, ISY1, GNG12,
VPS28, PRDM2, ARHGEF6, CTBP2, SGSM3, MSN, PMS2, HEXA-AS1, TAF2, EEIG2, PPP1R14B, SYNJ1, IDS, CCDC91, SSBP1, PDIK1L, UTP25, LOC100129148, STYK1, FAM171B, PDP1, SRD5A1, ANKRD13D, ZCCHC8, STIL,
XPNPEP1, MT-ND4L, DNAH11, TMEM185B, RHBDD1, ZNF22, USP38, TM4SF19-DYNLT2B, SUSD5, UBR7, SNAPIN, PYROXD1, ZNF107, TIGD7, TRA2A, EXOC1, BMS1P20, ERVK13-1, LOC145694, TMEM238, LRTM3, UBL4A, TROAP, MED19, EFCAB14-AS1,
NMI, EPHA4, TTK, ARHGAP10, DCTN3, CCDC14, IFI16, PLCL2, RETREG1, SSX2IP, ERVK3-1, SCRN3, ANKRD44, CDCA8, BTBD9, NHS, GPSM2, LINC00265, LOC100131347, DEDD, HLA-DOB, BCL2L15, FAM111A, GGCT, GSTP1,
C8orf33, FOXJ2, PATL1, FANCI, CCND3, PLCB4, C4orf33, TRAPPC10, PSMG3, TMEM168, ZNF783, KIAA0319, PTPRE, MAGOHB, SURF2, CHMP2A, CLBA1, BICD1, MT-TT, RRAGC, LOC100288181, FAM3A, KIF18A, BOLA1, TBX19,
AP2S1, MAX, BATF3, SNORD24, NFKBID, TSTD1, LOC646021, L2HGDH, ITGB8, MRM2, WLS, ASIC3, BRD9, APLN, TENT4A, MTRFR, CLMB, RFESD, SCG5, NMU, PABIR3, PRDM4, COPS5, KCNJ14, NABP2,
FAM89A, SNHG9, TMSB4X, SLC35E4, IQSEC2, FERMT3, RAB1B, PRICKLE1, RPA2, INTS5, MT-TH, SCYL3, SPTB, TMEM44-AS1, TNC, BLZF1, HPSE, UPF3B, CHST11, FAM13B, CDCA7L, GOLGA7B
